Organism: Mus musculus
Source: Gene Ontology annotations
Aspect: molecular function
Evidence codes: IEA electronic annotation; ISO sequence orthology

Genes annotated directly (2):
- Vtn (vitronectin): enables, IEA; ISO
- Plaur (plasminogen activator, urokinase receptor): enables, IEA; ISO

Further genes annotated to more specific terms (9):
Emilin1 Itga1 Itga10 Itga11 Itga2 Itga9 Itgb1 Madcam1 Svep1

GO term: cell-matrix adhesion mediator activity
The binding by a cell-adhesion protein on the cell surface to an extracellular matrix component, to mediate adhesion of the cell to the extracellular matrix.
Identifier: GO:0098634
Synonyms: cell-matrix adhesion molecule; protein binding involved in cell-matrix adhesion
Parent terms: is a cell adhesion mediator activity
Child terms with annotated genes: collagen binding involved in cell-matrix adhesion (5); integrin binding involved in cell-matrix adhesion (5)
